GO term: phosphatidylcholine floppase activity
Species: Danio rerio
Database: Gene Ontology annotations
Description: Catalysis of the movement of phosphatidylcholine from the cytosolic to the exoplasmic leaflet of a membrane, using energy from the hydrolysis of ATP.
Identifier: GO:0090554
Synonyms: phosphatidylcholine floppase activity (cytosolic to exoplasmic leaflet)
Parent terms: is a phosphatidylcholine intramembrane carrier activity; is a floppase activity
Aspect: molecular function
Evidence codes: IBA biological aspect of ancestor

Genes annotated directly (3):
- abca7 (ATP binding cassette subfamily A member 7): enables, IBA
- abca1b (ATP binding cassette subfamily A member 1b): enables, IBA
- abca1a (ATP binding cassette subfamily A member 1a): enables, IBA
